Organism: Rattus norvegicus
Source: Rat Genome Database disease ontology annotations
Evidence codes: ISO sequence orthology

Genes annotated directly (1):
- Prkn (parkin RBR E3 ubiquitin protein ligase): ISO from ClinVar PMID:12629236

Disease: Parkinson's Disease 12
Identifier: DOID:9002064
Synonyms: PARK12; Parkinson's Disease, X-Linked; Parkinson Disease 12; Parkinson Disease, X-Linked
Parent terms: is a X-linked monogenic disease; is a Parkinson's disease
